Transcription factor: ONECUT2 (one cut homeobox 2)
Species: Homo sapiens
Database: TransmiR v3, ChIP-seq

Level 1: binding at a predicted promoter (276):
hsa-mir-4738, hsa-mir-548t, hsa-mir-603, hsa-let-7g, hsa-mir-718, hsa-mir-1293, hsa-mir-6504, hsa-mir-661, hsa-mir-4673, hsa-mir-3928, hsa-mir-12128, hsa-mir-6809, hsa-mir-8089, hsa-mir-615, hsa-mir-548a-3, hsa-mir-4255, hsa-mir-6779, hsa-mir-4512, hsa-mir-23b, hsa-mir-6772, hsa-mir-4711, hsa-mir-5589, hsa-mir-4439, hsa-mir-125b-1, hsa-mir-3135b,
hsa-mir-105-2, hsa-mir-8085, hsa-mir-1284, hsa-mir-582, hsa-mir-593, hsa-let-7a-2, hsa-mir-6777, hsa-mir-148a, hsa-mir-6724-3, hsa-mir-1271, hsa-mir-10395, hsa-mir-644a, hsa-mir-1303, hsa-mir-449c, hsa-mir-6800, hsa-mir-4424, hsa-mir-4521, hsa-mir-100, hsa-mir-3160-2, hsa-mir-361, hsa-mir-330, hsa-mir-4674, hsa-mir-4313, hsa-mir-3664, hsa-mir-216a,
hsa-mir-548a-1, hsa-mir-1469, hsa-mir-4302, hsa-mir-1258, hsa-mir-4452, hsa-mir-6081, hsa-mir-548v, hsa-mir-6875, hsa-mir-6074, hsa-mir-4667, hsa-mir-635, hsa-mir-516a-2, hsa-mir-217, hsa-mir-4709, hsa-mir-548am, hsa-mir-548d-1, hsa-mir-6083, hsa-mir-658, hsa-mir-4677, hsa-mir-767, hsa-mir-4504, hsa-mir-12118, hsa-mir-6509, hsa-mir-623, hsa-mir-216b,
hsa-mir-4509-1, hsa-mir-3183, hsa-mir-4469, hsa-mir-6784, hsa-mir-3648-2, hsa-mir-491, hsa-mir-519a-2, hsa-mir-548q, hsa-mir-6724-2, hsa-mir-8086, hsa-mir-1297, hsa-mir-6529, hsa-mir-5694, hsa-mir-7-3, hsa-mir-4325, hsa-mir-5002, hsa-mir-4638, hsa-mir-3972, hsa-mir-2278, hsa-mir-4662b, hsa-mir-6759, hsa-mir-6801, hsa-mir-1248, hsa-mir-4296, hsa-mir-30b,
hsa-mir-190b, hsa-mir-301b, hsa-mir-606, hsa-mir-6780b, hsa-mir-3161, hsa-mir-1538, hsa-mir-6843, hsa-mir-4772, hsa-mir-95, hsa-mir-10401, hsa-mir-1539, hsa-mir-6885, hsa-mir-875, hsa-mir-609, hsa-mir-6794, hsa-mir-6505, hsa-mir-628, hsa-mir-4477a, hsa-mir-5009, hsa-mir-4699, hsa-mir-3137, hsa-mir-128-2, hsa-mir-607, hsa-mir-6761, hsa-mir-4422,
hsa-mir-12132, hsa-mir-27b, hsa-mir-29c, hsa-mir-4682, hsa-mir-4796, hsa-mir-516a-1, hsa-mir-3193, hsa-mir-6833, hsa-mir-5194, hsa-mir-9-3, hsa-mir-6811, hsa-mir-9851, hsa-mir-6883, hsa-mir-2909, hsa-mir-6762, hsa-mir-5004, hsa-mir-8062, hsa-mir-12136, hsa-mir-548aa-1, hsa-mir-4450, hsa-mir-219a-2, hsa-mir-7153, hsa-mir-1278, hsa-mir-185, hsa-mir-4685,
hsa-mir-7150, hsa-mir-33b, hsa-mir-4509-2, hsa-mir-568, hsa-mir-626, hsa-mir-6839, hsa-mir-3145, hsa-mir-145, hsa-mir-4434, hsa-mir-4472-1, hsa-mir-1285-1, hsa-mir-3678, hsa-mir-449a, hsa-mir-3155a, hsa-mir-21, hsa-mir-4530, hsa-mir-1276, hsa-mir-10396a, hsa-mir-6077, hsa-mir-203b, hsa-mir-6724-1, hsa-mir-128-1, hsa-mir-617, hsa-mir-146b, hsa-mir-4284,
hsa-mir-4755, hsa-mir-10396b, hsa-mir-4678, hsa-mir-4648, hsa-mir-3181, hsa-mir-130b, hsa-mir-1231, hsa-mir-4444-1, hsa-mir-30d, hsa-mir-599, hsa-mir-29b-2, hsa-mir-12119, hsa-mir-4511, hsa-mir-1180, hsa-mir-4707, hsa-mir-4506, hsa-mir-548ae-1, hsa-mir-10526, hsa-mir-548j, hsa-mir-3134, hsa-mir-6877, hsa-mir-6769a, hsa-mir-5584, hsa-mir-922, hsa-mir-944,
hsa-mir-7845, hsa-mir-5188, hsa-mir-4679-2, hsa-mir-663b, hsa-mir-346, hsa-mir-3648-1, hsa-mir-6724-4, hsa-mir-1537, hsa-mir-9898, hsa-mir-7515, hsa-mir-6878, hsa-mir-1290, hsa-mir-6756, hsa-mir-320e, hsa-mir-6765, hsa-mir-143, hsa-mir-548ap, hsa-mir-671, hsa-mir-4468, hsa-mir-3198-2, hsa-mir-4746, hsa-mir-10399, hsa-mir-4282, hsa-mir-1302-10, hsa-mir-135b,
hsa-mir-548k, hsa-mir-4793, hsa-mir-6889, hsa-mir-6859-2, hsa-mir-4767, hsa-mir-5191, hsa-mir-6127, hsa-mir-6721, hsa-mir-5692b, hsa-mir-1302-1, hsa-mir-10a, hsa-mir-4275, hsa-mir-4479, hsa-mir-4701, hsa-mir-4323, hsa-mir-449b, hsa-mir-618, hsa-mir-4681, hsa-mir-105-1, hsa-mir-6886, hsa-mir-6815, hsa-mir-4695, hsa-mir-5696, hsa-mir-24-1, hsa-mir-3059,
hsa-mir-6840, hsa-mir-632, hsa-mir-3938, hsa-mir-12117, hsa-mir-4509-3, hsa-mir-629, hsa-mir-3622a, hsa-mir-601, hsa-mir-1283-2, hsa-mir-4442, hsa-mir-3117, hsa-mir-6862-2, hsa-mir-6790, hsa-mir-6792, hsa-mir-5094, hsa-mir-6796, hsa-mir-7854, hsa-mir-10522, hsa-mir-548ah, hsa-mir-9900, hsa-mir-10392, hsa-mir-4696, hsa-mir-7978, hsa-mir-613, hsa-mir-6513,
hsa-mir-3927

Level 2: binding at a promoter supported by high-throughput data (114):
hsa-let-7f-2, hsa-let-7i, hsa-mir-1229, hsa-mir-1244-1, hsa-mir-1254-1, hsa-mir-1255b-2, hsa-mir-1256, hsa-mir-1302-4, hsa-mir-1304, hsa-mir-147b, hsa-mir-149, hsa-mir-15b, hsa-mir-16-2, hsa-mir-181a-2, hsa-mir-181b-2, hsa-mir-1825, hsa-mir-186, hsa-mir-1914, hsa-mir-196b, hsa-mir-2355, hsa-mir-301a, hsa-mir-30c-1, hsa-mir-30e, hsa-mir-3115, hsa-mir-3116-1,
hsa-mir-3122, hsa-mir-3130-2, hsa-mir-3136, hsa-mir-3153, hsa-mir-3157, hsa-mir-3162, hsa-mir-3163, hsa-mir-32, hsa-mir-320b-2, hsa-mir-33a, hsa-mir-340, hsa-mir-34a, hsa-mir-3646, hsa-mir-3652, hsa-mir-3666, hsa-mir-3667, hsa-mir-3680-1, hsa-mir-375, hsa-mir-3912, hsa-mir-3939, hsa-mir-3944, hsa-mir-4312, hsa-mir-4438, hsa-mir-4459, hsa-mir-4461,
hsa-mir-4470, hsa-mir-4485, hsa-mir-4515, hsa-mir-4523, hsa-mir-454, hsa-mir-4642, hsa-mir-4651, hsa-mir-4655, hsa-mir-4657, hsa-mir-4659a, hsa-mir-4691, hsa-mir-4700, hsa-mir-4706, hsa-mir-4721, hsa-mir-499a, hsa-mir-5091, hsa-mir-5187, hsa-mir-548e, hsa-mir-548l, hsa-mir-558, hsa-mir-5697, hsa-mir-5702, hsa-mir-5706, hsa-mir-581, hsa-mir-589,
hsa-mir-6070, hsa-mir-630, hsa-mir-647, hsa-mir-6516, hsa-mir-659, hsa-mir-6729, hsa-mir-6752, hsa-mir-6754, hsa-mir-6755, hsa-mir-6758, hsa-mir-6760, hsa-mir-6764, hsa-mir-6797, hsa-mir-6802, hsa-mir-6803, hsa-mir-6804, hsa-mir-6805, hsa-mir-6816, hsa-mir-6847, hsa-mir-6851, hsa-mir-6852, hsa-mir-6853, hsa-mir-6856, hsa-mir-6857, hsa-mir-6859-3,
hsa-mir-6888, hsa-mir-7-1, hsa-mir-7107, hsa-mir-7109, hsa-mir-7111, hsa-mir-7113, hsa-mir-7160, hsa-mir-762, hsa-mir-765, hsa-mir-8055, hsa-mir-8072, hsa-mir-8077, hsa-mir-933, hsa-mir-98
